Organism: Mus musculus
Source: Gene Ontology annotations
Aspect: biological process
Evidence codes: IEA electronic annotation; ISO sequence orthology; ISS sequence or structural similarity

Genes annotated directly (1):
- Smyd5 (SET and MYND domain containing 5): involved in, ISS; IEA; ISO

GO term: positive regulation of cytoplasmic translational elongation
Any process that activates or increases the frequency, rate or extent of cytoplasmic translational elongation.
Identifier: GO:1900249
Synonyms: up regulation of cytoplasmic translational elongation; up-regulation of cytoplasmic translational elongation; upregulation of cytoplasmic translational elongation
Parent terms: is a positive regulation of translational elongation; is a regulation of cytoplasmic translational elongation
Regulates: positively regulates cytoplasmic translational elongation
